Disease: anterior segment dysgenesis 5
Species: Caenorhabditis elegans
Database: Alliance of Genome Resources disease annotations
Description: An anterior segment dysgenesis that has material basis in heterozygous mutation in the PAX6 gene on chromosome 11p13.
Identifier: DOID:0080610
Synonyms: anterior segment dysgenesis 5, multiple subtypes; anterior segment dysgenesis 5, multiple types; anterior segment dysgenesis 5, Peters anomaly subtype; ASGD5
Parent terms: is a anterior segment dysgenesis
Child terms with annotated genes: Peters anomaly (2)
Evidence codes: IEA electronic annotation

Associated genes (1):
- vab-3 (Paired box protein 6 homolog): implicated via orthology, IEA based on PAX6 (Hsa)

Further genes annotated to more specific terms (1):
- ZC250.2 (N-acetylgalactosaminide beta-1,3-galactosyltransferase)
